# mRNA cleavage involved in gene silencing by miRNA

Organism: Homo sapiens
Source: miEAA, miRPathDB GO Biological process mature

microRNAs (14):
- hsa-miR-4795-3p
- hsa-miR-2115-5p
- hsa-miR-107
- hsa-miR-7162-5p
- hsa-let-7b-5p
- hsa-miR-652-3p
- hsa-miR-516b-3p
- hsa-miR-382-3p
- hsa-miR-126-5p
- hsa-miR-103a-3p
- hsa-miR-148a-3p
- hsa-miR-152-3p
- hsa-miR-148b-3p
- hsa-miR-516a-3p
